# SIN3A_K562_hg19_2 (part 3 of 3)

Organism: Homo sapiens
Source: Harmonizome dataset ENCODE Transcription Factor Binding Site Profiles
Set type: transcription factor binding site profile
Association: gene-transcription factor binding site profile associations by binding of transcription factor near transcription start site of gene in cell line
Measurement: transcription factor DNA-binding by ChIP-seq

Genes, continued:
RBM26, RBM26-AS1, RBM27, RBM28, RBM3, RBM33, RBM34, RBM38, RBM39, RBM4, RBM42, RBM43, RBM45, RBM48, RBM4B, RBM5, RBM6, RBM7, RBM8A, RBMX, RBMXL1, RBPJ, RBSN, RBX1, RC3H2,
RCAN1, RCAN3, RCAN3AS, RCBTB1, RCC1, RCC1L, RCC2, RCCD1, RCE1, RCHY1, RCL1, RCN2, RCN3, RCOR1, RCOR2, RCOR3, RCSD1, RDH10, RDH11, RDH13, RDX, RECQL, RECQL4, RECQL5, REEP4,
REEP5, REEP6, REL, RELA, RELB, RELCH, RELL1, RELL2, RELT, RENBP, REPIN1, REPS1, REPS2, RER1, RERE, RESF1, RESP18, REST, RETREG2, RETREG3, RETSAT, REV1, REV3L, REX1BD, REXO1,
REXO2, REXO4, RFC1, RFC2, RFC3, RFC4, RFC5, RFESD, RFFL, RFK, RFNG, RFT1, RFWD3, RFX1, RFX3, RFX5, RFXANK, RGL1, RGL2, RGP1, RGS10, RGS16, RGS19, RGS2, RGS5,
RGS9BP, RHAG, RHBDD1, RHBDD2, RHBDD3, RHBDF1, RHBDF2, RHBDL1, RHEB, RHEBL1, RHNO1, RHOA, RHOBTB3, RHOC, RHOD, RHOG, RHOT1, RHOT2, RHPN1, RHPN1-AS1, RIBC1, RIC1, RIC8A, RICTOR, RIDA,
RIF1, RILP, RILPL1, RILPL2, RIMKLB, RIMOC1, RIMS3, RING1, RINT1, RIOK1, RIOK2, RIOK3, RIOX1, RIOX2, RIPK2, RIPOR1, RIT1, RITA1, RLF, RLIG1, RMC1, RMDN1, RMDN3, RMI1, RMI2,
RMND1, RMND5B, RMP64, RMRP, RNASEH1, RNASEH2A, RNASEH2B, RNASEH2C, RNASEK, RNASEK-C17orf49, RNASET2, RND2, RNF11, RNF111, RNF113A, RNF114, RNF115, RNF121, RNF123, RNF125, RNF126, RNF130, RNF138, RNF139, RNF141,
RNF145, RNF146, RNF151, RNF166, RNF167, RNF168, RNF169, RNF170, RNF181, RNF185, RNF187, RNF19A, RNF19B, RNF2, RNF207, RNF213, RNF214, RNF216, RNF216P1, RNF217-AS1, RNF24, RNF25, RNF26, RNF31, RNF32,
RNF32-DT, RNF34, RNF38, RNF4, RNF40, RNF44, RNF5P1, RNF6, RNF7, RNF8, RNFT1, RNFT2, RNGTT, RNH1, RNMT, RNPEP, RNPEPL1, RNPS1, RNU11, RNU12, RNU4ATAC, RO60, ROCK1, ROCK2, ROGDI,
ROM1, ROMO1, ROPN1L, ROR2, RP9, RP9P, RPA1, RPA2, RPAIN, RPAP1, RPAP2, RPAP3, RPE, RPF1, RPF2, RPGR, RPGRIP1L, RPIA, RPL10, RPL10A, RPL11, RPL12, RPL13, RPL13A, RPL13AP5,
RPL14, RPL15, RPL17, RPL17-C18orf32, RPL18, RPL18A, RPL19, RPL21, RPL21P28, RPL22, RPL22L1, RPL23, RPL23A, RPL23AP53, RPL23AP7, RPL24, RPL26, RPL26L1, RPL27, RPL27A, RPL28, RPL29, RPL3, RPL30, RPL31,
RPL32, RPL34, RPL35, RPL35A, RPL36, RPL36A, RPL36A-HNRNPH2, RPL36AL, RPL37, RPL37A, RPL38, RPL39, RPL4, RPL41, RPL5, RPL6, RPL7, RPL7A, RPL7L1, RPL8, RPL9, RPLP0, RPLP1, RPLP2, RPN1,
RPN2, RPP25, RPP30, RPP38, RPP38-DT, RPP40, RPPH1, RPRD1A, RPRD1B, RPRD2, RPS10, RPS10-NUDT3, RPS11, RPS12, RPS13, RPS14, RPS15, RPS15A, RPS16, RPS19, RPS19BP1, RPS2, RPS20, RPS21, RPS23,
RPS24, RPS25, RPS26, RPS27, RPS27A, RPS27L, RPS28, RPS29, RPS3, RPS3A, RPS4X, RPS5, RPS6, RPS6KA1, RPS6KA3, RPS6KA4, RPS6KA5, RPS6KB1, RPS6KB2, RPS6KC1, RPS7, RPS8, RPS9, RPSA, RPTOR,
RPUSD1, RPUSD2, RPUSD3, RPUSD4, RRAGA, RRAGB, RRAGC, RRAS, RRBP1, RREB1, RRM1, RRM2, RRM2B, RRN3, RRN3P3, RRP1, RRP12, RRP15, RRP1B, RRP36, RRP7A, RRP7BP, RRP8, RRP9, RRS1,
RSAD1, RSBN1, RSBN1L, RSF1, RSL1D1, RSL24D1, RSPH1, RSPH3, RSPRY1, RSRC1, RSRC2, RSRP1, RSU1, RTCA, RTCB, RTEL1, RTEL1-TNFRSF6B, RTF1, RTF2, RTL10, RTL8C, RTN2, RTN3, RTN4, RTN4IP1,
RTN4R, RTRAF, RTTN, RUBCN, RUFY1, RUFY2, RUNDC1, RUNDC3A, RUSC1-AS1, RUSF1, RUVBL1, RUVBL2, RWDD1, RWDD2A, RWDD2B, RWDD3, RWDD4, RXYLT1, RYK, RYR1, S100A11, S100A13, S100PBP, S1PR2, SAAL1,
SAC3D1, SACK1A, SACK1D, SACK1E, SACK1G, SACK1H, SACM1L, SAE1, SAFB, SAFB2, SAGE1, SAMD10, SAMD11, SAMD13, SAMD15, SAMD4A, SAMD4B, SAMD8, SAMHD1, SAMM50, SAMSN1, SAMTOR, SANBR, SAP130, SAP18,
SAP30, SAP30BP, SAP30L, SAPCD2, SAR1A, SAR1B, SARM1, SARNP, SARS1, SARS2, SART1, SART3, SASS6, SAT1, SAV1, SAXO2, SAXO6, SAYSD1, SBDS, SBDSP1, SBF1, SBF2, SBNO2, SCAF1, SCAF11,
SCAF4, SCAF8, SCAMP1, SCAMP2, SCAMP3, SCAMP4, SCAMP5, SCAND1, SCAND2P, SCAP, SCARB1, SCARB2, SCARNA13, SCARNA16, SCARNA2, SCCPDH, SCD, SCFD1, SCFD2, SCG3, SCLT1, SCLY, SCMH1, SCN3B, SCN5A,
SCN8A, SCN9A, SCNM1, SCO1, SCO2, SCPEP1, SCRIB, SCRN3, SCRT1, SCRT2, SCYL1, SCYL2, SCYL3, SDAD1, SDC3, SDCBP, SDCCAG8, SDE2, SDF2, SDF2L1, SDF4, SDHA, SDHAF1, SDHAF2, SDHAF3,
SDHAP1, SDHB, SDHC, SDHD, SDR39U1, SDSL, SEC11A, SEC13, SEC14L1, SEC14L5, SEC16A, SEC22A, SEC22B, SEC22C, SEC23A, SEC23IP, SEC24A, SEC24B, SEC24B-AS1, SEC24C, SEC24D, SEC31A, SEC61A1, SEC61A2, SEC61B,
SEC61G, SEC62, SEC63, SECISBP2, SECISBP2L, SEH1L, SEL1L, SEL1L3, SELENOF, SELENOH, SELENOI, SELENOO, SELENOS, SELENOT, SELENOW, SEM1, SEMA4B, SEMA4C, SEMA7A, SENP1, SENP2, SENP3, SENP3-EIF4A1, SENP5, SENP6,
SENP7, SEPHS1, SEPHS2, SEPSECS, SEPT5-GP1BB, SEPTIN11, SEPTIN2, SEPTIN5, SEPTIN7, SEPTIN7P2, SEPTIN8, SERAC1, SERBP1, SERF2-C15ORF63, SERGEF, SERHL2, SERINC1, SERINC3, SERINC4, SERINC5, SERP1, SERPINB1, SERPINB6, SERPINB9, SERPINF1,
SERPINI1, SERTAD1, SERTAD2, SERTAD3, SESN1, SESN2, SETD1A, SETD1B, SETD2, SETD3, SETD4, SETD5, SETD6, SETD9, SETDB1, SETMAR, SETX, SEZ6, SEZ6L2, SF1, SF3A1, SF3A2, SF3A3, SF3B1, SF3B2,
SF3B3, SF3B4, SF3B5, SF3B6, SFI1, SFPQ, SFSWAP, SFT2D1, SFT2D2, SFT2D3, SFXN1, SFXN2, SFXN4, SFXN5, SGMS1, SGO1, SGO2, SGPL1, SGPP1, SGSM2, SGSM3, SGTA, SGTB, SH2B1, SH2B2,
SH2B3, SH2D3A, SH2D4B, SH3BGR, SH3BGRL2, SH3BGRL3, SH3BP1, SH3BP2, SH3GL1, SH3GL3, SH3GLB1, SH3YL1, SHARPIN, SHB, SHBG, SHC1, SHCBP1, SHKBP1, SHLD1, SHLD2, SHMT1, SHMT2, SHOC2, SHPK, SHPRH,
SHQ1, SHROOM1, SIAH1, SIAH2, SIDT2, SIK1, SIK2, SIKE1, SIN3A, SIN3B, SINHCAF, SIPA1, SIPA1L3, SIRAL1, SIRAL2, SIRT1, SIRT2, SIRT3, SIRT4, SIRT5, SIRT6, SIRT7, SIVA1, SIX4, SIX5,
SKA1, SKA2, SKA3, SKAP2, SKI, SKIC3, SKIC8, SKIDA1, SKIL, SKP1, SKP2, SLAIN2, SLBP, SLC10A3, SLC10A7, SLC12A2, SLC12A4, SLC12A6, SLC12A9, SLC13A3, SLC15A4, SLC16A1, SLC16A13, SLC16A6, SLC17A5,
SLC19A1, SLC19A2, SLC1A4, SLC1A5, SLC20A1, SLC20A2, SLC22A31, SLC22A4, SLC22A5, SLC25A1, SLC25A10, SLC25A11, SLC25A12, SLC25A13, SLC25A14, SLC25A15, SLC25A16, SLC25A17, SLC25A19, SLC25A20, SLC25A21, SLC25A22, SLC25A23, SLC25A24, SLC25A25,
SLC25A28, SLC25A3, SLC25A32, SLC25A33, SLC25A36, SLC25A37, SLC25A38, SLC25A39, SLC25A4, SLC25A40, SLC25A42, SLC25A44, SLC25A45, SLC25A46, SLC25A5, SLC25A5-AS1, SLC25A51, SLC25A6, SLC26A1, SLC26A6, SLC27A1, SLC27A4, SLC29A2, SLC29A3, SLC2A1,
SLC2A13, SLC2A3, SLC2A4, SLC2A4RG, SLC30A1, SLC30A10, SLC30A5, SLC30A6, SLC30A7, SLC30A9, SLC31A1, SLC31A2, SLC33A1, SLC33A2, SLC35A1, SLC35A2, SLC35A3, SLC35A4, SLC35A5, SLC35B1, SLC35B2, SLC35B3, SLC35B4, SLC35C1, SLC35D1,
SLC35D4, SLC35E1, SLC35E2B, SLC35E3, SLC35F2, SLC35F5, SLC35F6, SLC35G1, SLC35H1, SLC36A1, SLC37A3, SLC37A4, SLC38A1, SLC38A10, SLC38A12, SLC38A2, SLC38A5, SLC38A6, SLC38A7, SLC38A9, SLC39A1, SLC39A10, SLC39A11, SLC39A13, SLC39A14,
SLC39A3, SLC39A6, SLC39A8, SLC39A9, SLC3A2, SLC40A1, SLC41A1, SLC43A1, SLC43A3, SLC45A3, SLC45A4, SLC48A1, SLC49A4, SLC4A11, SLC4A1AP, SLC4A2, SLC50A1, SLC52A2, SLC5A3, SLC5A6, SLC60A2, SLC61A1, SLC66A1, SLC66A3, SLC67A1-AS,
SLC67A2, SLC68A1, SLC6A6, SLC6A8, SLC6A9, SLC71A1, SLC71A2, SLC75A1, SLC7A1, SLC7A11, SLC7A5, SLC7A5P1, SLC7A5P2, SLC7A6, SLC7A6OS, SLC8A2, SLC8B1, SLC9A1, SLC9A3-OT1, SLC9A5, SLC9A8, SLC9B1, SLC9D1, SLCO4A1, SLEAR,
SLF1, SLF2, SLIRP, SLMO2-ATP5E, SLTM, SLX4, SLX9, SMAD2, SMAD3, SMAD4, SMAD5, SMAD5-AS1, SMAD6, SMAGP, SMAP1, SMAP2, SMARCA2, SMARCA4, SMARCA5, SMARCAD1, SMARCB1, SMARCC1, SMARCC2, SMARCD1, SMARCD2,
SMC1A, SMC2, SMC3, SMC4, SMC5, SMC6, SMCHD1, SMCR8, SMDT1, SMG1, SMG5, SMG6, SMG7, SMG7-AS1, SMG9, SMIM11, SMIM12, SMIM13, SMIM14, SMIM15, SMIM19, SMIM26, SMIM29, SMIM5, SMIM7,
SMIM8, SMNDC1, SMPD1, SMPD2, SMPD3, SMPD4, SMS, SMTN, SMU1, SMURF2, SMYD2, SMYD3, SMYD4, SMYD5, SNAI1, SNAI3, SNAP23, SNAP25, SNAP29, SNAP47, SNAPC1, SNAPC2, SNAPC3, SNAPC4, SNAPC5,
SNAPIN, SND1, SNF8, SNHG1, SNHG10, SNHG11, SNHG12, SNHG15, SNHG20, SNHG29, SNHG3, SNHG32, SNHG4, SNHG5, SNHG6, SNHG7, SNHG8, SNHG9, SNIP1, SNORA10, SNORA13, SNORA14B, SNORA16A, SNORA17A, SNORA17B,
SNORA21, SNORA24, SNORA25, SNORA26, SNORA32, SNORA33, SNORA38, SNORA3A, SNORA44, SNORA48, SNORA50C, SNORA52, SNORA57, SNORA6, SNORA61, SNORA64, SNORA67, SNORA70, SNORA71D, SNORA71E, SNORA78, SNORA7A, SNORA80B, SNORA84, SNORA9,
SNORD100, SNORD101, SNORD104, SNORD105, SNORD110, SNORD12, SNORD12B, SNORD12C, SNORD139, SNORD15A, SNORD16, SNORD18A, SNORD18B, SNORD1C, SNORD2, SNORD22, SNORD24, SNORD25, SNORD26, SNORD27, SNORD28, SNORD29, SNORD30, SNORD31, SNORD32A,
SNORD33, SNORD34, SNORD35A, SNORD35B, SNORD36B, SNORD38A, SNORD42B, SNORD43, SNORD45A, SNORD45C, SNORD46, SNORD47, SNORD48, SNORD49A, SNORD49B, SNORD50A, SNORD50B, SNORD52, SNORD54, SNORD55, SNORD56, SNORD57, SNORD58A, SNORD58B, SNORD59A,
SNORD59B, SNORD60, SNORD61, SNORD65, SNORD68, SNORD74, SNORD75, SNORD76, SNORD77, SNORD80, SNORD81, SNORD83A, SNORD83B, SNORD95, SNORD96A, SNRK, SNRNP200, SNRNP25, SNRNP27, SNRNP35, SNRNP40, SNRNP48, SNRNP70, SNRPA, SNRPA1,
SNRPC, SNRPD1, SNRPD2, SNRPD3, SNRPE, SNRPF, SNRPG, SNTA1, SNTB2, SNU13, SNUPN, SNX1, SNX11, SNX13, SNX14, SNX15, SNX16, SNX17, SNX18, SNX19, SNX2, SNX24, SNX25, SNX27, SNX29,
SNX3, SNX30, SNX33, SNX4, SNX5, SNX6, SNX8, SNX9, SOAT1, SOCS1, SOCS2, SOCS3, SOCS4, SOCS5, SOCS7, SOD1, SOD2, SOHLH2, SON, SORBS1, SORT1, SOS1, SOS2, SOX12, SOX18,
SP100, SP110, SP2, SP3, SP4, SP8, SPA17, SPACA9, SPAG17, SPAG4, SPAG5, SPAG5-AS1, SPAG7, SPAG8, SPAG9, SPAST, SPATA2, SPATA24, SPATA2L, SPATA33, SPATA4, SPATA6, SPATA7, SPATC1L, SPC24,
SPC25, SPCS1, SPCS2, SPCS3, SPDL1, SPDYC, SPECC1L, SPEF1, SPEN, SPEN-AS1, SPG11, SPG21, SPG7, SPHK1, SPHK2, SPICE1, SPIDR, SPIN4, SPINDOC, SPIRE1, SPIRE2, SPN, SPNS1, SPOCD1, SPOP,
SPOPL, SPOUT1, SPPL2A, SPPL2B, SPPL3, SPR, SPRED1, SPRED2, SPRING1, SPRTN, SPRY4, SPRYD3, SPRYD4, SPRYD7, SPSB2, SPSB3, SPTBN4, SPTLC1, SPTLC2, SPTSSA, SPTY2D1, SQLE, SQSTM1, SRA1, SRBD1,
SRCAP, SRD5A1, SRD5A3, SREBF1, SREBF2, SREK1, SREK1IP1, SRF, SRFBP1, SRGAP1, SRM, SRP14, SRP19, SRP54, SRP68, SRP72, SRP9, SRPK1, SRPK2, SRPRA, SRR, SRRD, SRRM1, SRRM2, SRRM3,
SRRT, SRSF1, SRSF10, SRSF11, SRSF2, SRSF4, SRSF5, SRSF7, SRSF8, SRSF9, SRXN1, SS18, SS18L1, SS18L2, SSB, SSBP1, SSBP2, SSBP3, SSBP4, SSH2, SSNA1, SSR1, SSR2, SSR3, SSR4,
SSR4P1, SSRP1, SST, SSU72, ST13, ST20, ST20-AS1, ST20-MTHFS, ST3GAL1, ST3GAL2, ST3GAL3, ST3GAL4, ST6GAL1, ST6GALNAC4, ST6GALNAC6, ST7, ST7-AS1, ST7-OT4, ST7L, ST8SIA6, STAG3L4, STAM, STAM2, STAMBP, STARD3,
STARD3NL, STARD4, STARD7, STARD9, STAT1, STAT2, STAT3, STAT5A, STAT5B, STAT6, STAU1, STAU2, STEAP1, STEAP1B, STEAP3, STEEP1, STIL, STIM1, STIM2, STIMATE, STIMATE-MUSTN1, STIP1, STK10, STK11, STK11IP,
STK16, STK17A, STK17B, STK24, STK25, STK26, STK3, STK35, STK36, STK38, STK4, STK40, STKLD1, STMN1, STMN3, STMP1, STOM, STOML1, STOML2, STRA13, STRADA, STRADB, STRAP, STRIP1, STRIP2,
STRN, STRN3, STRN4, STT3A, STT3B, STUB1, STX10, STX11, STX12, STX16, STX16-NPEPL1, STX18, STX1A, STX2, STX3, STX4, STX5, STX6, STX7, STX8, STXBP1, STXBP2, STXBP3, STXBP4, STXBP5,
STYX, STYXL1, SUB1, SUCLA2, SUCLG1, SUCO, SUDS3, SUFU, SUGCT, SUGP1, SUGP2, SUGT1, SUMF1, SUMF2, SUMO1, SUMO2, SUMO3, SUN2, SUOX, SUPT16H, SUPT3H, SUPT4H1, SUPT5H, SUPT6H, SUPT7L,
SUPV3L1, SURF1, SURF2, SURF4, SURF6, SUSD6, SUV39H1, SUV39H2, SUZ12, SVBP, SVOP, SWI5, SWT1, SYAP1, SYCE2, SYCE3, SYCP2L, SYDE2, SYF2, SYMPK, SYN1, SYNC, SYNCRIP, SYNDIG1L, SYNGAP1,
SYNGR2, SYNGR3, SYNJ1, SYNJ2, SYNRG, SYP, SYPL1, SYS1, SYS1-DBNDD2, SYT5, SYVN1, SZRD1, SZT2, TAB1, TAB2, TACC3, TACO1, TADA1, TADA2A, TADA2B, TADA3, TAF1, TAF10, TAF11, TAF12,
TAF13, TAF15, TAF1A, TAF1B, TAF1C, TAF1D, TAF2, TAF3, TAF4, TAF4B, TAF5, TAF5L, TAF6, TAF6L, TAF7, TAF8, TAF9, TAFAZZIN, TAGLN2, TAL1, TALDO1, TAMM41, TANGO2, TANGO6, TAOK1,
TAOK2, TAOK3, TAPT1, TARBP1, TARBP2, TARDBP, TARS1, TARS3, TAS1R1, TASOR2, TASP1, TATDN1, TATDN2, TATDN3, TAX1BP1, TBC1D10A, TBC1D10B, TBC1D12, TBC1D13, TBC1D14, TBC1D15, TBC1D16, TBC1D17, TBC1D2, TBC1D20,
TBC1D22A, TBC1D24, TBC1D25, TBC1D30, TBC1D31, TBC1D32, TBC1D5, TBC1D7, TBCA, TBCB, TBCC, TBCCD1, TBCD, TBCE, TBCK, TBK1, TBKBP1, TBL1X, TBL2, TBL3, TBP, TBPL1, TBX1, TBX18, TBXA2R,
TBXAS1, TCAF1, TCAIM, TCEA1, TCEANC2, TCERG1, TCF12, TCF25, TCF3, TCF7, TCFL5, TCHP, TCIRG1, TCN2, TCOF1, TCP1, TCP11L1, TCTA, TCTN1, TCTN2, TCTN3, TDG, TDP1, TEAD3, TEAD4,
TEC, TECPR1, TECPR2, TEDC1, TEDC2, TEFM, TEKT4P2, TELO2, TEN1, TEN1-CDK3, TENT2, TENT4A, TENT4B, TENT5A, TENT5B, TENT5C, TEP1, TEPSIN, TERF2, TERF2IP, TES, TESC, TESK1, TET1, TEX10,
TEX14, TEX2, TEX22, TEX261, TEX264, TEX30, TEX9, TFAM, TFAP4, TFB1M, TFB2M, TFCP2, TFDP1, TFEB, TFG, TFIP11, TFPT, TFR2, TFRC, TGDS, TGFB1, TGFBR1, TGFBRAP1, TGIF2, TGIF2-RAB5IF,
TGM2, TGOLN2, TGS1, THADA, THAP1, THAP12, THAP2, THAP3, THAP4, THAP5, THAP6, THAP7, THAP7-AS1, THAP8, THBS3, THEM4, THG1L, THNSL1, THOC1, THOC3, THOC5, THOC6, THOC7, THOP1, THRAP3,
THRB, THSD1P1, THUMPD1, THUMPD2, THUMPD3, THYN1, TIAL1, TICAM1, TICRR, TIFA, TIGD1, TIGD2, TIGD4, TIGD5, TIGD6, TIGD7, TIMCC, TIMELESS, TIMM10, TIMM10B, TIMM13, TIMM17A, TIMM17B, TIMM21, TIMM22,
TIMM29, TIMM44, TIMM50, TIMM8A, TIMM8B, TIMM9, TIMMDC1, TINF2, TIPARP, TIPARP-AS1, TIPE1, TIPIN, TIPRL, TJAP1, TJP1, TK1, TKFC, TKT, TLCD1, TLCD4-RWDD3, TLE3, TLE5, TLE6, TLK2, TLN1,
TLNRD1, TLR5, TM2D1, TM2D2, TM2D3, TM4SF19, TM4SF19-DYNLT2B, TM7SF2, TM7SF3, TM9SF1, TM9SF2, TM9SF3, TM9SF4, TMA16, TMA7, TMBIM1, TMBIM4, TMBIM6, TMCC1, TMCO1, TMCO6, TMED1, TMED2, TMED3, TMED5,
TMED7, TMED7-TICAM2, TMED8, TMED9, TMEM101, TMEM102, TMEM106B, TMEM107, TMEM109, TMEM11, TMEM116, TMEM117, TMEM120A, TMEM120B, TMEM121B, TMEM123, TMEM126A, TMEM126B, TMEM127, TMEM128, TMEM129, TMEM131, TMEM131L, TMEM134, TMEM138,
TMEM145, TMEM147, TMEM14A, TMEM14B, TMEM14C, TMEM150A, TMEM160, TMEM161A, TMEM161B, TMEM164, TMEM165, TMEM167A, TMEM167B, TMEM168, TMEM17, TMEM170A, TMEM175, TMEM177, TMEM179B, TMEM18, TMEM181, TMEM183A, TMEM183BP, TMEM184B, TMEM185B,
TMEM186, TMEM187, TMEM191A, TMEM192, TMEM198, TMEM198B, TMEM201, TMEM203, TMEM208, TMEM209, TMEM214, TMEM219, TMEM222, TMEM223, TMEM230, TMEM231, TMEM232, TMEM234, TMEM237, TMEM238, TMEM242, TMEM243, TMEM245, TMEM248, TMEM25,
TMEM250, TMEM256, TMEM256-PLSCR3, TMEM258, TMEM259, TMEM260, TMEM263, TMEM267, TMEM268, TMEM33, TMEM35B, TMEM37, TMEM38A, TMEM38B, TMEM39A, TMEM39B, TMEM41A, TMEM41B, TMEM43, TMEM44, TMEM50A, TMEM50B, TMEM52, TMEM53, TMEM59,
TMEM60, TMEM62, TMEM63A, TMEM63B, TMEM64, TMEM65, TMEM67, TMEM68, TMEM69, TMEM70, TMEM79, TMEM80, TMEM86A, TMEM87A, TMEM87B, TMEM97, TMEM9B, TMF1, TMOD1, TMOD2, TMOD3, TMPO, TMPPE, TMSB10, TMTC3,
TMUB1, TMUB2, TMX1, TMX2, TMX2-CTNND1, TMX3, TMX4, TNFAIP1, TNFAIP3, TNFAIP8, TNFRSF10A, TNFRSF10A-DT, TNFRSF12A, TNFRSF1A, TNFRSF1B, TNFRSF21, TNFRSF8, TNFSF9, TNIK, TNIP2, TNK2, TNKS2, TNNI3, TNPO1, TNPO2,
TNPO3, TNRC6A, TNS2, TOB1, TOB2, TOE1, TOGARAM1, TOLLIP, TOM1, TOM1L2, TOMM20, TOMM22, TOMM34, TOMM40, TOMM40L, TOMM5, TOMM6, TOMM7, TOMM70, TONSL, TOP1, TOP1MT, TOP2A, TOP2B, TOP3A,
TOP3B, TOPBP1, TOPORS, TOR1A, TOR1AIP1, TOR1B, TOR2A, TOR3A, TOR4A, TOX4, TP53, TP53BP1, TP53BP2, TP53I13, TP53I3, TP53INP1, TP53INP2, TP53RK, TPCN1, TPD52L1, TPD52L2, TPGS2, TPH2, TPI1, TPI1P2,
TPK1, TPM2, TPMT, TPP1, TPP2, TPR, TPRA1, TPRG1L, TPRKB, TPRN, TPST2, TPT1, TPTEP1, TPX2, TRA2A, TRA2B, TRABD, TRADD, TRAF2, TRAF3IP2-AS1, TRAF4, TRAF6, TRAF7, TRAFD1, TRAK2,
TRAM1, TRAM2, TRAP1, TRAPPC1, TRAPPC10, TRAPPC11, TRAPPC12, TRAPPC13, TRAPPC14, TRAPPC2, TRAPPC2B, TRAPPC2L, TRAPPC3, TRAPPC4, TRAPPC6A, TRAPPC6B, TRAPPC8, TRDMT1, TRIAP1, TRIB1, TRIB3, TRIM11, TRIM13, TRIM14, TRIM21,
TRIM23, TRIM24, TRIM25, TRIM28, TRIM3, TRIM33, TRIM35, TRIM37, TRIM4, TRIM41, TRIM44, TRIM46, TRIM5, TRIM52, TRIM56, TRIM58, TRIM59, TRIM62, TRIM65, TRIM67, TRIM8, TRIP10, TRIP11, TRIP12, TRIP13,
TRIP4, TRIP6, TRIR, TRIT1, TRMO, TRMT1, TRMT10A, TRMT10C, TRMT11, TRMT112, TRMT13, TRMT1L, TRMT2A, TRMT2B, TRMT44, TRMT5, TRMT6, TRMT61A, TRMT61B, TRMU, TRNAU1AP, TRNT1, TROAP, TRPC1, TRPC4AP,
TRPM4, TRPM7, TRPT1, TRPV2, TRPV3, TRRAP, TRUB1, TRUB2, TSACC, TSC1, TSC2, TSC22D1, TSC22D2, TSC22D4, TSEN15, TSEN2, TSEN34, TSEN54, TSFM, TSG101, TSGA10, TSHZ1, TSKU, TSLIG1, TSLIG2,
TSLIG3A, TSLIG3B, TSLIG3C, TSN, TSNAX, TSNAX-DISC1, TSNAXIP1, TSPAN14, TSPAN17, TSPAN4, TSPO, TSPOAP1, TSPYL1, TSPYL2, TSPYL4, TSPYL6, TSR1, TSR2, TSR3, TSSC4, TSSK6, TST, TSTD2, TTC1, TTC12,
TTC13, TTC14, TTC16, TTC17, TTC19, TTC21A, TTC21B, TTC23L, TTC27, TTC28, TTC28-AS1, TTC3, TTC31, TTC32, TTC33, TTC4, TTC41P, TTC5, TTC7A, TTC8, TTC9B, TTC9C, TTF1, TTF2, TTI1,
TTI2, TTK, TTLL1, TTLL11, TTLL12, TTLL13, TTLL4, TTLL5, TTLL6, TTLL7, TTPAL, TUBA1B, TUBA1C, TUBA4A, TUBA4B, TUBB2A, TUBB3, TUBB4B, TUBB6, TUBD1, TUBE1, TUBG1, TUBGCP2, TUBGCP3, TUBGCP4,
TUBGCP5, TUBGCP6, TUFM, TUG1, TULP2, TULP3, TUSC2, TUSC3, TUT1, TUT4, TUT7, TVP23B, TWF1, TWNK, TWSG1, TXLNA, TXLNG, TXN, TXN2, TXNDC11, TXNDC12, TXNDC16, TXNDC17, TXNDC5, TXNDC9,
TXNIP, TXNL1, TXNL4A, TXNL4B, TXNRD2, TYK2, TYMS, TYMSOS, TYRO3, TYW1, TYW1B, TYW2, TYW3, U2AF1, U2AF1L4, U2AF2, U2SURP, UAP1, UBA2, UBA3, UBA52, UBA6, UBAC1, UBAC2, UBAC2-AS1,
UBALD1, UBALD2, UBAP2, UBAP2L, UBC, UBE2A, UBE2B, UBE2D1, UBE2D2, UBE2D3, UBE2D4, UBE2E1, UBE2E2, UBE2F, UBE2F-SCLY, UBE2G1, UBE2G2, UBE2H, UBE2I, UBE2J2, UBE2K, UBE2L3, UBE2L6, UBE2M, UBE2N,
UBE2O, UBE2Q1, UBE2Q2, UBE2Q2P1, UBE2S, UBE2V2, UBE2W, UBE2Z, UBE3A, UBE3B, UBE3C, UBE3D, UBE4A, UBE4B, UBFD1, UBIAD1, UBL4A, UBL5, UBL7, UBLCP1, UBN1, UBN2, UBOX5, UBP1, UBQLN1,
UBQLN4, UBR1, UBR2, UBR3, UBR4, UBR5, UBR7, UBTD1, UBXN1, UBXN10, UBXN2B, UBXN4, UBXN6, UBXN7, UBXN8, UCHL3, UCHL5, UCK1, UCK2, UCKL1, UCN, UCP2, UEVLD, UFD1, UFM1,
UFSP1, UFSP2, UGCG, UGDH, UGGT1, UGP2, UHMK1, UHRF1, UHRF2, UIMC1, ULBP1, ULK1, ULK3, ULK4, UMPS, UNC119, UNC119B, UNC13A, UNC13B, UNC13D, UNC45A, UNC50, UNC93B1, UNG, UNKL,
UPF1, UPF2, UPF3A, UPF3B, UQCC1, UQCC2, UQCC3, UQCC5, UQCC6, UQCR11, UQCRB, UQCRC1, UQCRC2, UQCRFS1, UQCRH, UQCRQ, URB1, URB1-DT, URB2, URGCP, URGCP-MRPS24, URM1, UROD, UROS, USB1,
USE1, USF1, USF2, USF3, USH1G, USO1, USP1, USP10, USP12, USP14, USP15, USP16, USP18, USP19, USP2, USP20, USP21, USP24, USP25, USP27X, USP28, USP3, USP30, USP31, USP32,
USP33, USP34, USP35, USP36, USP37, USP38, USP39, USP4, USP40, USP42, USP45, USP47, USP48, USP49, USP5, USP6NL, USP7, USP8, USP9X, USPL1, UTP11, UTP14A, UTP15, UTP18, UTP20,
UTP23, UTP25, UTP3, UTP4, UTP6, UTS2B, UVRAG, UVSSA, UXS1, UXT, VAC14, VAMP1, VAMP2, VAMP3, VAMP4, VANGL1, VAPA, VAPB, VASN, VASP, VAT1, VCL, VCP, VCPIP1, VCPKMT,
VDAC1, VDAC2, VDAC3, VEGFA, VEGFB, VEZF1, VEZT, VGF, VHL, VILL, VIM, VIPAS39, VIRMA, VKORC1, VKORC1L1, VMA12, VMA21, VMA22, VMAC, VMP1, VOPP1, VPS11, VPS13A, VPS13B, VPS13C,
VPS13D, VPS16, VPS18, VPS25, VPS26A, VPS26B, VPS26C, VPS28, VPS29, VPS33A, VPS33B, VPS35, VPS36, VPS37A, VPS37B, VPS37C, VPS39, VPS41, VPS45, VPS4A, VPS4B, VPS50, VPS53, VPS54, VPS72,
VPS8, VPS9D1, VRK1, VRK2, VRK3, VSIG10L, VSTM2L, VTA1, VTI1A, VTI1B, VTRNA1-1, VTRNA1-2, VWA1, VWA5A, VWA8, VWDE, WAC, WAPL, WARS1, WARS2, WASF2, WASH2P, WASHC2A, WASHC2C, WASHC4,
WASHC5, WASL, WBP11, WBP1L, WBP2, WBP4, WDFY1, WDHD1, WDPCP, WDR1, WDR11, WDR12, WDR13, WDR18, WDR19, WDR20, WDR24, WDR25, WDR26, WDR27, WDR3, WDR31, WDR33, WDR35, WDR36,
WDR37, WDR38, WDR4, WDR41, WDR43, WDR44, WDR45B, WDR47, WDR48, WDR5, WDR53, WDR54, WDR55, WDR59, WDR5B, WDR6, WDR62, WDR7, WDR70, WDR73, WDR74, WDR75, WDR76, WDR77, WDR81,
WDR82, WDR83, WDR83OS, WDR87, WDR89, WDR91, WDR97, WDSUB1, WDTC1, WEE1, WFDC3, WHAMM, WHRN, WIPI1, WIPI2, WIZ, WNK1, WNK4, WNT2B, WNT9A, WRAP53, WRAP73, WRN, WRNIP1, WSB1,
WSB2, WT1, WT1-AS, WTAP, WWC2, WWC2-AS2, WWOX, WWP2, XAB2, XBP1, XIAP, XIST, XKR7, XKR9, XPA, XPC, XPNPEP1, XPNPEP3, XPO1, XPO4, XPO5, XPO6, XPO7, XPOT, XPR1,
XRCC1, XRCC2, XRCC3, XRCC4, XRCC6, XRN1, XRN2, XRRA1, XTBD1, XXYLT1, XYLB, XYLT2, YAE1, YAF2, YARS1, YARS2, YBEY, YBX1, YBX2, YBX3, YDJC, YEATS2, YEATS4, YES1, YIF1A,
YIPF2, YIPF3, YIPF4, YIPF5, YIPF6, YJU2B, YKT6, YLPM1, YME1L1, YOD1, YPEL1, YPEL3, YPEL5, YRDC, YTHDC1, YTHDC2, YTHDF1, YTHDF2, YTHDF3, YWHAB, YWHAE, YWHAG, YWHAH, YWHAH-AS1, YWHAQ,
YWHAZ, YY1, YY1AP1, ZBED11, ZBED4, ZBED8L, ZBTB10, ZBTB11, ZBTB14, ZBTB17, ZBTB2, ZBTB21, ZBTB24, ZBTB26, ZBTB34, ZBTB35, ZBTB37, ZBTB39, ZBTB4, ZBTB40, ZBTB41, ZBTB42, ZBTB43, ZBTB44, ZBTB45,
ZBTB47, ZBTB48, ZBTB49, ZBTB5, ZBTB6, ZBTB7A, ZBTB7B, ZC2HC1C, ZC3H10, ZC3H12A, ZC3H13, ZC3H14, ZC3H15, ZC3H18, ZC3H3, ZC3H6, ZC3H7A, ZC3H7B, ZC3H8, ZC3HAV1, ZC3HC1, ZCCHC10, ZCCHC14, ZCCHC17, ZCCHC2,
ZCCHC24, ZCCHC3, ZCCHC4, ZCCHC7, ZCCHC8, ZCCHC9, ZCRB1, ZCWPW1, ZDHHC12, ZDHHC14, ZDHHC16, ZDHHC17, ZDHHC18, ZDHHC20, ZDHHC23, ZDHHC24, ZDHHC3, ZDHHC4, ZDHHC5, ZDHHC6, ZDHHC7, ZDHHC8, ZDHHC9, ZEB2, ZEB2-AS1,
ZER1, ZFAND1, ZFAND2A, ZFAND2B, ZFAND3, ZFAND5, ZFAND6, ZFAS1, ZFC3H1, ZFP1, ZFP30, ZFP36, ZFP36L2, ZFP41, ZFP62, ZFP64, ZFP69, ZFP69B, ZFP91, ZFP91-CNTF, ZFPL1, ZFPM1, ZFR, ZFTA, ZFTRAF1,
ZFX, ZFYVE1, ZFYVE19, ZFYVE21, ZFYVE26, ZFYVE28, ZFYVE9, ZGPAT, ZGRF1, ZHX1, ZHX1-C8orf76, ZKSCAN1, ZKSCAN2, ZKSCAN3, ZKSCAN5, ZKSCAN8, ZMAT3, ZMIZ1, ZMIZ2, ZMPSTE24, ZMYM1, ZMYM3, ZMYM4, ZMYM6, ZMYND12,
ZMYND19, ZMYND8, ZNF10, ZNF100, ZNF101, ZNF107, ZNF121, ZNF134, ZNF136, ZNF140, ZNF142, ZNF143, ZNF146, ZNF148, ZNF160, ZNF165, ZNF169, ZNF17, ZNF174, ZNF175, ZNF18, ZNF180, ZNF181, ZNF184, ZNF189,
ZNF195, ZNF197, ZNF2, ZNF200, ZNF202, ZNF207, ZNF212, ZNF213, ZNF215, ZNF222, ZNF224, ZNF23, ZNF230, ZNF235, ZNF236, ZNF239, ZNF24, ZNF250, ZNF251, ZNF252P, ZNF252P-AS1, ZNF253, ZNF26, ZNF260, ZNF263,
ZNF266, ZNF267, ZNF268, ZNF271P, ZNF273, ZNF274, ZNF275, ZNF276, ZNF277, ZNF280B, ZNF280C, ZNF282, ZNF283, ZNF292, ZNF296, ZNF3, ZNF30, ZNF304, ZNF317, ZNF318, ZNF319, ZNF32, ZNF321P, ZNF322, ZNF324,
ZNF324B, ZNF326, ZNF333, ZNF33A, ZNF33B, ZNF34, ZNF341, ZNF346, ZNF347, ZNF35, ZNF350, ZNF354B, ZNF358, ZNF367, ZNF37A, ZNF37BP, ZNF384, ZNF385A, ZNF391, ZNF394, ZNF395, ZNF396, ZNF397, ZNF398, ZNF408,
ZNF410, ZNF414, ZNF417, ZNF420, ZNF425, ZNF426, ZNF429, ZNF43, ZNF430, ZNF431, ZNF432, ZNF436, ZNF436-AS1, ZNF441, ZNF443, ZNF445, ZNF446, ZNF449, ZNF451, ZNF460, ZNF467, ZNF468, ZNF473, ZNF473CR, ZNF48,
ZNF480, ZNF485, ZNF487, ZNF490, ZNF496, ZNF497, ZNF500, ZNF501, ZNF507, ZNF510, ZNF511, ZNF512, ZNF512B, ZNF513, ZNF514, ZNF517, ZNF518A, ZNF518B, ZNF525, ZNF526, ZNF530, ZNF543, ZNF544, ZNF546, ZNF547,
ZNF548, ZNF551, ZNF554, ZNF555, ZNF557, ZNF559, ZNF559-ZNF177, ZNF561, ZNF562, ZNF564, ZNF565, ZNF566, ZNF569, ZNF57, ZNF572, ZNF573, ZNF574, ZNF575, ZNF576, ZNF579, ZNF580, ZNF581, ZNF583, ZNF584, ZNF586,
ZNF587, ZNF592, ZNF593, ZNF594, ZNF595, ZNF596, ZNF597, ZNF598, ZNF600, ZNF607, ZNF611, ZNF613, ZNF614, ZNF616, ZNF619, ZNF621, ZNF622, ZNF623, ZNF624, ZNF627, ZNF628, ZNF629, ZNF638, ZNF639, ZNF641,
ZNF644, ZNF646, ZNF649, ZNF652, ZNF653, ZNF655, ZNF664, ZNF664-FAM101A, ZNF665, ZNF668, ZNF669, ZNF670, ZNF670-ZNF695, ZNF672, ZNF674, ZNF675, ZNF681, ZNF684, ZNF687, ZNF688, ZNF69, ZNF691, ZNF692, ZNF695, ZNF696, ZNF697,
ZNF7, ZNF70, ZNF700, ZNF701, ZNF706, ZNF707, ZNF708, ZNF710, ZNF714, ZNF718, ZNF721, ZNF726, ZNF74, ZNF740, ZNF746, ZNF747, ZNF749, ZNF75A, ZNF76, ZNF761, ZNF764, ZNF765, ZNF766, ZNF767P, ZNF768,
ZNF770, ZNF771, ZNF775, ZNF777, ZNF778, ZNF780A, ZNF780B, ZNF783, ZNF784, ZNF785, ZNF786, ZNF787, ZNF789, ZNF79, ZNF791, ZNF799, ZNF8, ZNF800, ZNF805, ZNF808, ZNF81, ZNF815P, ZNF816, ZNF816-ZNF321P, ZNF821,
ZNF830, ZNF837, ZNF839, ZNF84, ZNF841, ZNF843, ZNF845, ZNF846, ZNF850, ZNF92, ZNFX1, ZNHIT1, ZNHIT2, ZNHIT3, ZNHIT6, ZNRD2, ZNRF2, ZNRF2P1, ZNRF2P2, ZP3, ZPR1, ZRANB2, ZRANB2-AS1, ZRANB3, ZRSR2,
ZSCAN12, ZSCAN2, ZSCAN21, ZSCAN22, ZSCAN25, ZSCAN26, ZSCAN29, ZSCAN30, ZSCAN31, ZSCAN32, ZSCAN9, ZSWIM3, ZSWIM7, ZSWIM8, ZUP1, ZWILCH, ZWINT, ZXDC, ZYG11A, ZYG11B, ZYX, ZZEF1, ZZZ3
